Organism: Homo sapiens
Source: Enrichr library GlyGen Glycosylated Proteins 2022
Set type: proteins carrying a glycan
Resource: https://www.glygen.org/

Genes (18):
ARSA C3 CD14 CDH5 CFI EFNA1 GAA IFNGR1 KLK3 LAMP2 LOX MFGE8 PLG PLXNC1 PSAP TFRC TIMP1 UMOD

Gene list: G66538GV
